# Emphysema

Organism: Homo sapiens
Source: Harmonizome dataset HuGE Navigator Gene-Phenotype Associations
Set type: phenotype
Association: gene-phenotype associations by automated GWAS curation
Measurement: genetic association by text-mining

Genes (30):
- ACE (angiotensin I converting enzyme)
- ADRB2 (adrenoceptor beta 2)
- AGER (advanced glycosylation end-product specific receptor)
- B9D2 (B9 domain containing 2)
- BAG6 (BAG cochaperone 6)
- CCDC97 (coiled-coil domain containing 97)
- CLPTM1L (CLPTM1 like)
- ELN (elastin)
- EPHX1 (epoxide hydrolase 1)
- GC (GC vitamin D binding protein)
- GSTM1 (glutathione S-transferase mu 1)
- GSTP1 (glutathione S-transferase pi 1)
- GSTT1 (glutathione S-transferase theta 1)
- HLA-DQB1 (major histocompatibility complex, class II, DQ beta 1)
- HLA-DRB1 (major histocompatibility complex, class II, DR beta 1)
- IL16 (interleukin 16)
- MMP1 (matrix metallopeptidase 1)
- MMP12 (matrix metallopeptidase 12)
- MMP9 (matrix metallopeptidase 9)
- PCSK9 (proprotein convertase subtilisin/kexin type 9)
- SERPINA1 (serpin family A member 1)
- SERPINE1 (serpin family E member 1)
- SERPINE2 (serpin family E member 2)
- SFTPB (surfactant protein B)
- SFTPD (surfactant protein D)
- TERT (telomerase reverse transcriptase)
- TGFB1 (transforming growth factor beta 1)
- TIMP2 (TIMP metallopeptidase inhibitor 2)
- TLR4 (toll like receptor 4)
- TNF (tumor necrosis factor)
